Disease: Splenomegaly
Species: Homo sapiens
Database: Rat Genome Database disease ontology annotations
Description: Enlargement of the spleen.
Identifier: DOID:9002720
Synonyms: Enlarged Spleen
Parent terms: is a Hypertrophy
Child terms with annotated genes: immunodeficiency 100 (1); Stomatin-Deficient Cryohydrocytosis with Mental Retardation, Seizures, Cataracts, and Massive Hepatosplenomegaly (1); Banti's Syndrome (4); Retinal Dystrophy, Optic Nerve Edema, Splenomegaly, Anhidrosis, and Migraine Headache Syndrome (1); Lui-Jee-Baron syndrome (1)
Evidence codes: EXP inferred from experiment; IAGP association of genotype and phenotype; ISO sequence orthology

Genes annotated directly (72):
- ACTB (actin beta): IAGP from ClinVar PMID:25741868
- AHR (aryl hydrocarbon receptor): EXP from CTD PMID:8692887
- AIRE (autoimmune regulator): IAGP from ClinVar PMID:25741868
- ANK1 (ankyrin 1): IAGP from ClinVar PMID:25741868
- ANKRD11 (ankyrin repeat domain 11): IAGP from ClinVar PMID:25741868
- ANKRD17 (ankyrin repeat domain 17): IAGP from ClinVar PMID:25741868
- APC (APC regulator of Wnt signaling pathway): EXP from CTD PMID:27725143
- APOE (apolipoprotein E): EXP from CTD PMID:11095479
- APP (amyloid beta precursor protein): EXP from CTD PMID:27117003
- ARID1A (AT-rich interaction domain 1A): IAGP from ClinVar PMID:25168959
- ATP8B1 (ATPase phospholipid transporting 8B1): IAGP from ClinVar PMID:25741868
- BDKRB1 (bradykinin receptor B1): EXP from CTD PMID:20096676
- CARD11 (caspase recruitment domain family member 11): IAGP from ClinVar PMID:23027925
- CBL (Cbl proto-oncogene): IAGP from ClinVar PMID:19387008
- CD36 (CD36 molecule (CD36 blood group)): IAGP from ClinVar PMID:16493488; IAGP from ClinVar PMID:25741868
- CD3G (CD3 gamma subunit of T-cell receptor complex): IAGP from ClinVar PMID:28492532
- CDC42 (cell division cycle 42): IAGP from ClinVar PMID:25741868
- CLCN7 (Cl-/H+ antiporter 7): IAGP from ClinVar PMID:25741868
- COL2A1 (collagen type II alpha 1 chain): IAGP from ClinVar PMID:25741868
- CTLA4 (cytotoxic T-lymphocyte associated protein 4): IAGP from ClinVar PMID:27102614 | treatment, ISO PMID:10676886
- CTNNB1 (catenin beta 1): IAGP from ClinVar PMID:25741868
- CYBB (cytochrome b-245 beta chain): IAGP from ClinVar PMID:25741868
- CYP1A2 (cytochrome P450 family 1 subfamily A member 2): EXP from CTD PMID:10445756
- DNASE2 (deoxyribonuclease 2, lysosomal): ISO from CTD PMID:20974942
- EIF2AK1 (eukaryotic translation initiation factor 2 alpha kinase 1): EXP from CTD PMID:25411909
- ESR2 (estrogen receptor 2): ISO PMID:12740446
- FAS (Fas cell surface death receptor): EXP from CTD PMID:21880982; IAGP from ClinVar; IAGP from ClinVar PMID:18948840; 1 more
- FLT3 (fms related receptor tyrosine kinase 3): EXP from CTD PMID:27725143
- G6PC1 (glucose-6-phosphatase catalytic subunit 1): IAGP from ClinVar; IAGP from ClinVar PMID:25741868
- G6PD (glucose-6-phosphate dehydrogenase): IAGP from ClinVar PMID:12187030
- GATA2 (GATA binding protein 2): IAGP from ClinVar PMID:25741868
- GLS (glutaminase): IAGP from ClinVar PMID:25741868
- GNE (glucosamine (UDP-N-acetyl)-2-epimerase/N-acetylmannosamine kinase): IAGP from ClinVar PMID:25741868
- HBB (hemoglobin subunit beta): EXP from CTD PMID:29255069; IAGP PMID:10870887
- HK1 (hexokinase 1): IAGP from ClinVar PMID:25741868
- HTRA2 (HtrA serine peptidase 2): ISO PMID:22976834
- IKZF1 (IKAROS family zinc finger 1): IAGP from ClinVar PMID:25741868
- IL10 (interleukin 10): ISO PMID:19060266
- IL6ST (interleukin 6 cytokine family signal transducer): ISO PMID:12219085
- KRAS (KRas proto-oncogene, GTPase): EXP from CTD PMID:27725143
- LIG1 (DNA ligase 1): IAGP from ClinVar PMID:1581963
- LRBA (LPS responsive beige-like anchor protein): IAGP from ClinVar; IAGP from ClinVar PMID:22608502; IAGP from ClinVar PMID:25741868; 1 more
- MAPT (microtubule associated protein tau): EXP from CTD PMID:27117003
- MECOM (MDS1 and EVI1 complex locus): EXP from CTD PMID:27725143
- NBEAL2 (neurobeachin like 2): IAGP from ClinVar PMID:21765411
- NFE2L2 (NFE2 like bZIP transcription factor 2): EXP from CTD PMID:29255069
- NFKB1 (nuclear factor kappa B subunit 1): IAGP from ClinVar PMID:25741868
- NHEJ1 (non-homologous end joining factor 1): IAGP from ClinVar PMID:28492532
- NLRC4 (NLR family CARD domain containing 4): IAGP from ClinVar PMID:25741868
- NOD2 (nucleotide binding oligomerization domain containing 2): susceptibility, IAGP PMID:20646002
- NOTCH1 (notch receptor 1): EXP from CTD PMID:25585350; IAGP from ClinVar PMID:16025100
- NPC1 (NPC intracellular cholesterol transporter 1): IAGP from ClinVar PMID:10521290; IAGP from ClinVar PMID:11754101
- NRAS (NRAS proto-oncogene, GTPase): EXP from CTD PMID:27725143
- NSD2 (nuclear receptor binding SET domain protein 2): IAGP from ClinVar PMID:23823660
- OCLN (occludin): EXP from CTD PMID:17015055
- PDGFA (platelet derived growth factor subunit A): IAGP from ClinVar PMID:25741868
- PEPD (peptidase D): EXP from CTD PMID:16470701
- PKHD1 (PKHD1 ciliary IPT domain containing fibrocystin/polyductin): IAGP from ClinVar PMID:25741868
- PSEN1 (presenilin 1): EXP from CTD PMID:27117003
- RHOG (ras homolog family member G): IAGP from ClinVar PMID:9614181
- SACS (sacsin molecular chaperone): IAGP from ClinVar PMID:18465152
- SBDS (SBDS ribosome maturation factor): IAGP from ClinVar PMID:12496757
- SLC4A1 (solute carrier family 4 member 1 (Diego blood group)): IAGP from ClinVar PMID:10745622
- SMC1A (structural maintenance of chromosomes 1A): IAGP from ClinVar PMID:25741868
- SMPD1 (sphingomyelin phosphodiesterase 1): IAGP from ClinVar PMID:12369017; IAGP from ClinVar PMID:25741868
- SPTA1 (spectrin alpha, erythrocytic 1): IAGP from ClinVar PMID:25741868
- STAT5B (signal transducer and activator of transcription 5B): EXP from CTD PMID:29200404
- TCIRG1 (T cell immune regulator 1, ATPase H+ transporting V0 subunit a3): IAGP from ClinVar PMID:25741868
- TMEM67 (transmembrane protein 67): IAGP from ClinVar PMID:19574260
- TNFRSF13B (TNF receptor superfamily member 13B): IAGP from ClinVar PMID:16007086; IAGP from ClinVar PMID:25741868
- TYMS (thymidylate synthetase): ISO PMID:11554613
- VWF (von Willebrand factor): IAGP from ClinVar PMID:25741868

Genes annotated directly: IAGP from ClinVar (11):
DKC1 PLS1 CEBPA DIAPH1 GBA1 KMT2D CACNA1C VPS16 HYDIN PKD1 ATP6AP1

Further genes annotated to more specific terms (8):
ACE, ALPK1, ITGB3, MTHFR, OAS1, SERPINE1, SLC2A1, SPIN4
